Cell type: B cells, Skeletal muscle
Species: Homo sapiens
Database: singleCellBase
Papers: Single-cell transcriptional profiles in human skeletal muscle
Tissue: Skeletal muscle

Markers, PMID 31937892 (3):
FCRL1, TCL1A, MS4A1
